# MP_INCREASED_SUSCEPTIBILITY_TO_HERPESVIRALES_INFECTION_INDUCED_MORBIDITY_MORTALITY

Organism: Mus musculus
Source: MSigDB 2026.2.Mm, Mammalian Phenotype Ontology

increased likelihood that an organism will display the expected moribund state caused by a Herpesvirales infection or from components of or toxins produced by a virus from this Order

Members (25):
Hcfc2 Il36g Ifnar1 Cgas Trim41 Ifngr1 Diaph1 Sting1 Agbl5 Kcnj8 Msr1 Slfn2 Zdhhc1 Il15 Trim14 Tlr9 Ifng Zcchc3 Prf1 Flt3 Usp20 Foxn1 Agbl4 Rnf144a Tyk2

Exact source: MP:0031026
